# GO0021575 hindbrain morphogenesis

Organism: Mus musculus
Source: miEAA, miRWalk GO mature

microRNAs (6):
mmu-miR-23b-3p, mmu-miR-7b-5p, mmu-miR-9-5p, mmu-miR-340-5p, mmu-let-7b-5p, mmu-miR-15a-5p
